Organism: Homo sapiens
Source: Harmonizome dataset GeneRIF Biological Term Annotations
Set type: biological term
Association: gene-biological term associations from literature-supported statements describing functions of genes
Measurement: association by literature curation

Genes (518):
MPZ, APEX1, ZAP70, MRE11, NCR3, SLCO1B3, GSTT1, SNAP29, FLT1, IL17A, RNF4, IL21, SRSF6, COL7A1, TNFRSF1B, MAP1LC3A, NES, IL6, MYO7A, PLAGL1, GH1, DRD2, COL4A1, DRD4, AR,
USP17L2, SCN5A, CELA3B, KLRC1, AQP4, PLOD2, INS, MET, TEK, CEL, H19, NBN, MICA, RAG1, BDNF, ROR1, F5, PRNP, MS4A1, IGFBP3, CD40LG, KIR3DL1, TPO, HAT1, GNAS,
CLCN1, ITGA2B, ABCC6, HLA-A, PRTN3, IGK, KIR2DL5A, ATP7B, F8, IDO1, NPR2, SCT, GP1BA, TSHR, BCR, IGF1, CYP2C19, PRSS1, HNRNPU, TRPC6, FYB1, LRRK2, CD38, PQBP1, FOXP3,
PTGS1, BRCA1, NPHS2, SLC18A3, CD4, PER3, LAT, KCNA1, MYOC, FOXC1, CREBBP, ADSL, PTPN11, EIF2AK2, MAPT, ATXN8OS, PROK2, ABCC8, WWOX, TET3, CD58, CDKN2B, RLBP1, RMRP, CYP1A2,
PDGFRA, THRB, SOS1, PGR, SIX1, MT-TK, IL4R, JAG1, TLR4, HSD11B1, POU1F1, UGT1A1, ITGB3, PGM3, NR1H3, CBL, MTOR, HLA-E, GALNT10, IL13RA2, SSTR4, ABCA1, CYP2C9, PTTG1, F2,
ABCD1, DEFB103B, MFN2, KCNJ2, TOR1A, GJA1, MUSK, PTPRC, SAR1B, NLRP3, AMHR2, GDI1, VKORC1, DEPDC5, OPN1MW, CST3, IL15, TAFAZZIN, RYR1, DPP4, CYBA, ELN, TNFRSF13B, CEACAM1, SLC2A1,
SALL4, NSMF, AKT1, MC4R, SPINT2, NF1, KCNH1, MMP1, EGFR, ICOS, RELA, TMPRSS2, CD27, CBS, FOXL2, HNF1B, GJB1, TWNK, PRKAR1A, SLC22A4, HSD17B3, SDHD, PDYN, EFEMP1, CYP11B2,
APP, SDHB, RAD50, IGF1R, IL7, CRYAB, SLC12A7, ETS2, IGH, CRX, IL33, PLAU, IGKC, LMO2, LMNA, CYBB, ICAM1, HSPB8, CYP3A5, CYP2B6, COL1A1, CRYAA, HNRNPA2B1, FGF8, CD52,
RET, IGL, CDKN2A, MAOA, CCL3, IL21R, IAPP, TBX1, DTNBP1, FAM86B2, PROC, MTM1, PLCZ1, NLRP12, APOE, ELOVL4, AKR1C2, AICDA, TRB, PML, ATXN2, IKBKG, KRT14, PKP2, TIMP2,
PTEN, IL1RN, PRPF31, FOXC2, OTX2, SOX10, ERBB2, SLC40A1, SCN1A, FCGR2A, FGD4, KCNH6, COMT, IRF6, RPGR, EPS8, WHRN, CARD11, IFITM5, ACAN, CALD1, FBN1, SLC26A4, SLC6A4, TPMT,
PON1, STX11, TNFRSF10B, KDR, TNFRSF13C, SLCO1B1, CYP11B1, HGF, ELANE, NAGS, PIGR, VAV1, SCN8A, RUNX2, SLC12A6, LIPH, AGL, DSCAM, ULBP1, PHF6, NR3C1, PRPH2, SERPINF1, MMP9, MIR181A2,
FTL, HSD11B2, CHRNE, DEK, KCNQ1, HOXD13, CSF3R, GALNT2, CLEC4M, RBP1, KCNJ11, FGFR1, NOTCH2, POTEB, ID4, ROM1, SRD5A2, POLM, MCM3AP, MMP2, CXCR2, KIF5A, PAFAH1B1, TERT, COL4A2,
IL4, CRP, KIT, CD34, DNASE1, FTO, APOBEC3G, KCNH2, CFTR, PLP1, SPINK5, LEF1, HEMK2, PROP1, SRSF1, ABCA4, ICOSLG, F10, ACVRL1, HRAS, SERPINE1, C3, POU2AF1, MDM2, DPYD,
MLH1, PDGFA, AGER, MAPK8, TIMP1, GUCA1B, TNFSF13B, BAG3, LPL, IGKV@, HOXA1, TUBB4A, KCNH7, HSPD1, FKRP, TSC1, ABCB1, SLC6A18, SNRPN, AGXT, ATP10A, TFE3, DMD, MEFV, SIM2,
SMYD3, FZD7, ANKRD11, CD14, GCG, BBS4, DCD, SOCS1, IGLV@, TWIST1, MUC7, F3, BMPR1A, NDP, LPAR6, TNFRSF8, FYN, LYN, MSH3, CXCL5, CEP290, CXCL16, L1CAM, PAX6, HLA-DRB4,
SELPLG, CCR5, UTS2, FSHR, MTRFR, NR0B1, JAM3, CFHR5, IKZF1, PRKCD, VCP, GRN, OTSC5, TSC2, TBX4, CD46, PSEN1, ATM, ADRB2, S100B, PCSK9, IL5, GRM6, CHI3L1, APC,
POLG, MIR31, CXCR4, PAK2, NEWENTRY, FCGRT, GSTP1, IGSF1, GRIN2A, CUX1, ERCC1, ATP2A2, NCR2, HTR2A, NOS3, SLC5A5, MCM2, RARB, PHLDA1, DSG2, KCNQ1OT1, LEMD3, CETP, PEX6, SLC6A3,
PTGS2, IL10, KRAS, SPP1, GZMB, HPS4, CLDN3, APOB, KCNA5, TPM1, ADIPOQ, ERG, ZEB1, AKT2, CDKN1B, LAMB2, XIAP, FHIT, HLA-G, HMOX1, FLG, SLC12A4, NR2E3, SRC, TPH1,
GALNT1, IRS1, IQCB1, PROKR2, TUBB3, TGFB1, GJB2, BMP2, CYP2E1, NEU2, TNF, MBL2, GJA8, COMP, SH3TC2, HLA-B, LAG3, B3GAT3, ASL, MBD1, SFTPB, CD1D, POMC, ITGAV, VWF,
PLAG1, GCK, TRL-AAG2-1, PMP22, WT1, MMP13, IL2, TNNT2, GLI2, FMR1-AS1, TP53, TLR9, IL1B, RIGI, HBA2, TRIM5, KLRD1, RDH5, HIP1R, HFE, WAPL, CSPP1, ZNF778, AKT3, NCF1,
REN, IL2RA, GCH1, PSEN2, OPA1, CTLA4, RBFOX1, PAX2, GSTM1, SERPINB5, MIR146A, CEBPA, CXCL8, TP53AIP1, ADAMTS1, VHL, OPN1LW, ADAMTS13

Set: variable
